microRNA set: Spinocerebellar ataxia
Species: Homo sapiens
Database: miEAA, KEGG mature

microRNAs (1524):
hsa-let-7a-2-3p, hsa-let-7a-3p, hsa-let-7a-5p, hsa-let-7b-3p, hsa-let-7b-5p, hsa-let-7c-5p, hsa-let-7d-5p, hsa-let-7e-5p, hsa-let-7f-1-3p, hsa-let-7f-2-3p, hsa-let-7f-5p, hsa-let-7g-3p, hsa-let-7g-5p, hsa-let-7i-5p, hsa-miR-1-3p, hsa-miR-100-3p, hsa-miR-100-5p, hsa-miR-101-3p, hsa-miR-103a-2-5p, hsa-miR-103a-3p, hsa-miR-103b, hsa-miR-105-5p, hsa-miR-106a-3p, hsa-miR-106a-5p, hsa-miR-106b-3p,
hsa-miR-106b-5p, hsa-miR-107, hsa-miR-10a-3p, hsa-miR-10a-5p, hsa-miR-10b-5p, hsa-miR-1178-3p, hsa-miR-1178-5p, hsa-miR-1179, hsa-miR-1180-3p, hsa-miR-1184, hsa-miR-1185-1-3p, hsa-miR-1185-2-3p, hsa-miR-1185-5p, hsa-miR-1193, hsa-miR-1197, hsa-miR-1199-5p, hsa-miR-1200, hsa-miR-1202, hsa-miR-1203, hsa-miR-1206, hsa-miR-1207-3p, hsa-miR-1207-5p, hsa-miR-122-5p, hsa-miR-1224-3p, hsa-miR-1225-3p,
hsa-miR-1226-3p, hsa-miR-1226-5p, hsa-miR-1227-3p, hsa-miR-1228-3p, hsa-miR-1229-3p, hsa-miR-122b-3p, hsa-miR-1231, hsa-miR-1233-3p, hsa-miR-1233-5p, hsa-miR-1236-3p, hsa-miR-1237-3p, hsa-miR-1237-5p, hsa-miR-1238-3p, hsa-miR-124-3p, hsa-miR-124-5p, hsa-miR-1245b-5p, hsa-miR-1246, hsa-miR-1247-3p, hsa-miR-1247-5p, hsa-miR-1248, hsa-miR-1249-5p, hsa-miR-1250-3p, hsa-miR-1253, hsa-miR-1257, hsa-miR-125a-3p,
hsa-miR-125a-5p, hsa-miR-125b-5p, hsa-miR-126-3p, hsa-miR-126-5p, hsa-miR-1260a, hsa-miR-1260b, hsa-miR-1261, hsa-miR-1262, hsa-miR-1264, hsa-miR-1265, hsa-miR-1268a, hsa-miR-1268b, hsa-miR-127-3p, hsa-miR-127-5p, hsa-miR-1271-5p, hsa-miR-1273h-5p, hsa-miR-1276, hsa-miR-1277-3p, hsa-miR-1277-5p, hsa-miR-1279, hsa-miR-128-3p, hsa-miR-1281, hsa-miR-1285-3p, hsa-miR-1286, hsa-miR-1287-5p,
hsa-miR-1288-5p, hsa-miR-129-5p, hsa-miR-1290, hsa-miR-1291, hsa-miR-1292-5p, hsa-miR-1293, hsa-miR-1295a, hsa-miR-1295b-5p, hsa-miR-1296-5p, hsa-miR-1299, hsa-miR-1301-3p, hsa-miR-1303, hsa-miR-1304-3p, hsa-miR-1304-5p, hsa-miR-1305, hsa-miR-1306-5p, hsa-miR-1307-3p, hsa-miR-130a-3p, hsa-miR-130b-3p, hsa-miR-130b-5p, hsa-miR-132-3p, hsa-miR-1321, hsa-miR-1324, hsa-miR-133a-3p, hsa-miR-133b,
hsa-miR-134-5p, hsa-miR-1343-3p, hsa-miR-1343-5p, hsa-miR-135a-5p, hsa-miR-135b-3p, hsa-miR-136-5p, hsa-miR-137-3p, hsa-miR-138-5p, hsa-miR-139-3p, hsa-miR-139-5p, hsa-miR-140-3p, hsa-miR-141-3p, hsa-miR-141-5p, hsa-miR-142-3p, hsa-miR-142-5p, hsa-miR-143-3p, hsa-miR-143-5p, hsa-miR-144-3p, hsa-miR-145-5p, hsa-miR-1468-3p, hsa-miR-146a-3p, hsa-miR-146b-3p, hsa-miR-146b-5p, hsa-miR-1470, hsa-miR-147a,
hsa-miR-148a-3p, hsa-miR-148a-5p, hsa-miR-148b-3p, hsa-miR-149-3p, hsa-miR-149-5p, hsa-miR-150-5p, hsa-miR-151a-3p, hsa-miR-151a-5p, hsa-miR-151b, hsa-miR-152-3p, hsa-miR-153-5p, hsa-miR-1537-5p, hsa-miR-154-3p, hsa-miR-154-5p, hsa-miR-155-3p, hsa-miR-155-5p, hsa-miR-1587, hsa-miR-15a-5p, hsa-miR-15b-5p, hsa-miR-16-1-3p, hsa-miR-16-2-3p, hsa-miR-16-5p, hsa-miR-17-3p, hsa-miR-17-5p, hsa-miR-181a-2-3p,
hsa-miR-181a-5p, hsa-miR-181b-5p, hsa-miR-181c-5p, hsa-miR-181d-3p, hsa-miR-181d-5p, hsa-miR-182-5p, hsa-miR-1827, hsa-miR-183-5p, hsa-miR-184, hsa-miR-185-3p, hsa-miR-185-5p, hsa-miR-186-3p, hsa-miR-186-5p, hsa-miR-187-3p, hsa-miR-188-3p, hsa-miR-188-5p, hsa-miR-18a-3p, hsa-miR-18a-5p, hsa-miR-18b-5p, hsa-miR-1909-3p, hsa-miR-190a-3p, hsa-miR-191-5p, hsa-miR-1910-3p, hsa-miR-1910-5p, hsa-miR-1912-3p,
hsa-miR-1913, hsa-miR-1914-3p, hsa-miR-1914-5p, hsa-miR-1915-3p, hsa-miR-1915-5p, hsa-miR-192-3p, hsa-miR-192-5p, hsa-miR-193a-3p, hsa-miR-193a-5p, hsa-miR-193b-3p, hsa-miR-193b-5p, hsa-miR-194-3p, hsa-miR-195-3p, hsa-miR-195-5p, hsa-miR-196a-3p, hsa-miR-196a-5p, hsa-miR-196b-5p, hsa-miR-197-3p, hsa-miR-1976, hsa-miR-198, hsa-miR-199a-3p, hsa-miR-199a-5p, hsa-miR-19a-3p, hsa-miR-19b-3p, hsa-miR-200a-3p,
hsa-miR-200b-3p, hsa-miR-200c-3p, hsa-miR-202-3p, hsa-miR-203a-3p, hsa-miR-203a-5p, hsa-miR-203b-3p, hsa-miR-204-3p, hsa-miR-204-5p, hsa-miR-2054, hsa-miR-206, hsa-miR-208a-3p, hsa-miR-208a-5p, hsa-miR-208b-3p, hsa-miR-208b-5p, hsa-miR-20a-5p, hsa-miR-20b-5p, hsa-miR-21-3p, hsa-miR-21-5p, hsa-miR-211-3p, hsa-miR-211-5p, hsa-miR-2110, hsa-miR-2113, hsa-miR-2114-3p, hsa-miR-2115-5p, hsa-miR-2116-3p,
hsa-miR-2117, hsa-miR-212-3p, hsa-miR-212-5p, hsa-miR-214-3p, hsa-miR-214-5p, hsa-miR-215-3p, hsa-miR-215-5p, hsa-miR-216a-3p, hsa-miR-216a-5p, hsa-miR-216b-3p, hsa-miR-216b-5p, hsa-miR-218-1-3p, hsa-miR-218-5p, hsa-miR-219a-5p, hsa-miR-219b-3p, hsa-miR-22-3p, hsa-miR-221-3p, hsa-miR-222-3p, hsa-miR-223-3p, hsa-miR-223-5p, hsa-miR-224-3p, hsa-miR-224-5p, hsa-miR-2276-3p, hsa-miR-2276-5p, hsa-miR-2277-3p,
hsa-miR-2278, hsa-miR-2355-3p, hsa-miR-2355-5p, hsa-miR-2392, hsa-miR-23a-3p, hsa-miR-23a-5p, hsa-miR-23b-3p, hsa-miR-23b-5p, hsa-miR-24-3p, hsa-miR-2467-3p, hsa-miR-2467-5p, hsa-miR-25-3p, hsa-miR-25-5p, hsa-miR-2681-3p, hsa-miR-2681-5p, hsa-miR-2682-3p, hsa-miR-2682-5p, hsa-miR-26a-5p, hsa-miR-26b-3p, hsa-miR-26b-5p, hsa-miR-27a-3p, hsa-miR-27a-5p, hsa-miR-27b-3p, hsa-miR-2861, hsa-miR-296-3p,
hsa-miR-296-5p, hsa-miR-297, hsa-miR-299-3p, hsa-miR-29a-3p, hsa-miR-29a-5p, hsa-miR-29b-1-5p, hsa-miR-29b-2-5p, hsa-miR-29b-3p, hsa-miR-29c-3p, hsa-miR-300, hsa-miR-301a-3p, hsa-miR-301a-5p, hsa-miR-301b-3p, hsa-miR-301b-5p, hsa-miR-302a-3p, hsa-miR-302a-5p, hsa-miR-302b-3p, hsa-miR-302b-5p, hsa-miR-302c-3p, hsa-miR-302c-5p, hsa-miR-302d-3p, hsa-miR-302d-5p, hsa-miR-302e, hsa-miR-302f, hsa-miR-3064-3p,
hsa-miR-3064-5p, hsa-miR-3065-5p, hsa-miR-3074-5p, hsa-miR-30a-3p, hsa-miR-30a-5p, hsa-miR-30b-3p, hsa-miR-30b-5p, hsa-miR-30c-1-3p, hsa-miR-30c-2-3p, hsa-miR-30c-5p, hsa-miR-30d-5p, hsa-miR-30e-5p, hsa-miR-31-3p, hsa-miR-31-5p, hsa-miR-3115, hsa-miR-3117-5p, hsa-miR-3119, hsa-miR-3120-3p, hsa-miR-3122, hsa-miR-3123, hsa-miR-3124-3p, hsa-miR-3126-5p, hsa-miR-3127-3p, hsa-miR-3127-5p, hsa-miR-3130-3p,
hsa-miR-3130-5p, hsa-miR-3133, hsa-miR-3135a, hsa-miR-3135b, hsa-miR-3140-3p, hsa-miR-3140-5p, hsa-miR-3142, hsa-miR-3143, hsa-miR-3144-5p, hsa-miR-3148, hsa-miR-3149, hsa-miR-3150a-3p, hsa-miR-3150b-3p, hsa-miR-3151-5p, hsa-miR-3152-3p, hsa-miR-3152-5p, hsa-miR-3153, hsa-miR-3154, hsa-miR-3156-3p, hsa-miR-3156-5p, hsa-miR-3157-3p, hsa-miR-3157-5p, hsa-miR-3159, hsa-miR-3160-5p, hsa-miR-3161,
hsa-miR-3163, hsa-miR-3167, hsa-miR-3170, hsa-miR-3171, hsa-miR-3173-3p, hsa-miR-3173-5p, hsa-miR-3174, hsa-miR-3175, hsa-miR-3176, hsa-miR-3180, hsa-miR-3180-3p, hsa-miR-3180-5p, hsa-miR-3183, hsa-miR-3184-3p, hsa-miR-3184-5p, hsa-miR-3185, hsa-miR-3187-3p, hsa-miR-3187-5p, hsa-miR-3188, hsa-miR-3189-3p, hsa-miR-3190-3p, hsa-miR-3190-5p, hsa-miR-3191-3p, hsa-miR-3191-5p, hsa-miR-3192-5p,
hsa-miR-3194-3p, hsa-miR-3194-5p, hsa-miR-3196, hsa-miR-3198, hsa-miR-32-3p, hsa-miR-32-5p, hsa-miR-3202, hsa-miR-320a-3p, hsa-miR-320b, hsa-miR-320c, hsa-miR-320d, hsa-miR-320e, hsa-miR-323a-5p, hsa-miR-324-3p, hsa-miR-324-5p, hsa-miR-326, hsa-miR-329-3p, hsa-miR-330-3p, hsa-miR-330-5p, hsa-miR-331-3p, hsa-miR-335-3p, hsa-miR-335-5p, hsa-miR-338-5p, hsa-miR-339-5p, hsa-miR-33a-3p,
hsa-miR-33a-5p, hsa-miR-33b-3p, hsa-miR-33b-5p, hsa-miR-340-5p, hsa-miR-342-5p, hsa-miR-345-3p, hsa-miR-346, hsa-miR-34a-3p, hsa-miR-34a-5p, hsa-miR-34b-3p, hsa-miR-34b-5p, hsa-miR-34c-5p, hsa-miR-3605-3p, hsa-miR-3605-5p, hsa-miR-3609, hsa-miR-361-3p, hsa-miR-361-5p, hsa-miR-3611, hsa-miR-3612, hsa-miR-3613-3p, hsa-miR-3613-5p, hsa-miR-3614-3p, hsa-miR-3614-5p, hsa-miR-3616-3p, hsa-miR-3617-5p,
hsa-miR-3618, hsa-miR-3619-5p, hsa-miR-362-3p, hsa-miR-362-5p, hsa-miR-3620-5p, hsa-miR-3622a-3p, hsa-miR-3622b-3p, hsa-miR-363-3p, hsa-miR-363-5p, hsa-miR-3646, hsa-miR-3650, hsa-miR-3652, hsa-miR-3658, hsa-miR-365a-3p, hsa-miR-365b-3p, hsa-miR-3662, hsa-miR-3663-5p, hsa-miR-3664-3p, hsa-miR-3664-5p, hsa-miR-3665, hsa-miR-3666, hsa-miR-3667-3p, hsa-miR-3668, hsa-miR-367-3p, hsa-miR-3671,
hsa-miR-3672, hsa-miR-3674, hsa-miR-3675-5p, hsa-miR-3678-5p, hsa-miR-3679-3p, hsa-miR-3679-5p, hsa-miR-3680-3p, hsa-miR-3681-3p, hsa-miR-3681-5p, hsa-miR-3684, hsa-miR-3688-3p, hsa-miR-3688-5p, hsa-miR-3689a-3p, hsa-miR-3689b-3p, hsa-miR-3689c, hsa-miR-3689d, hsa-miR-369-3p, hsa-miR-3690, hsa-miR-3691-3p, hsa-miR-3692-3p, hsa-miR-370-3p, hsa-miR-370-5p, hsa-miR-3714, hsa-miR-371a-3p, hsa-miR-371a-5p,
hsa-miR-371b-3p, hsa-miR-371b-5p, hsa-miR-372-3p, hsa-miR-372-5p, hsa-miR-373-3p, hsa-miR-373-5p, hsa-miR-374a-3p, hsa-miR-374a-5p, hsa-miR-374b-3p, hsa-miR-374b-5p, hsa-miR-375-3p, hsa-miR-376a-3p, hsa-miR-376b-3p, hsa-miR-376c-3p, hsa-miR-377-3p, hsa-miR-377-5p, hsa-miR-378a-3p, hsa-miR-378a-5p, hsa-miR-378b, hsa-miR-378c, hsa-miR-378d, hsa-miR-378e, hsa-miR-378f, hsa-miR-378h, hsa-miR-378i,
hsa-miR-381-3p, hsa-miR-382-3p, hsa-miR-382-5p, hsa-miR-383-3p, hsa-miR-3907, hsa-miR-3908, hsa-miR-3909, hsa-miR-3911, hsa-miR-3913-5p, hsa-miR-3914, hsa-miR-3915, hsa-miR-3918, hsa-miR-3920, hsa-miR-3921, hsa-miR-3922-3p, hsa-miR-3923, hsa-miR-3924, hsa-miR-3925-5p, hsa-miR-3926, hsa-miR-3928-3p, hsa-miR-3928-5p, hsa-miR-3929, hsa-miR-3934-3p, hsa-miR-3940-5p, hsa-miR-3941,
hsa-miR-3942-5p, hsa-miR-3944-5p, hsa-miR-3945, hsa-miR-3972, hsa-miR-3973, hsa-miR-3976, hsa-miR-3977, hsa-miR-3978, hsa-miR-409-3p, hsa-miR-409-5p, hsa-miR-410-3p, hsa-miR-411-5p, hsa-miR-412-3p, hsa-miR-421, hsa-miR-422a, hsa-miR-423-3p, hsa-miR-423-5p, hsa-miR-424-5p, hsa-miR-425-5p, hsa-miR-4252, hsa-miR-4253, hsa-miR-4254, hsa-miR-4257, hsa-miR-4260, hsa-miR-4267,
hsa-miR-4270, hsa-miR-4271, hsa-miR-4272, hsa-miR-4274, hsa-miR-4276, hsa-miR-4277, hsa-miR-4279, hsa-miR-4280, hsa-miR-4281, hsa-miR-4282, hsa-miR-4283, hsa-miR-4284, hsa-miR-4285, hsa-miR-4286, hsa-miR-4287, hsa-miR-4288, hsa-miR-429, hsa-miR-4290, hsa-miR-4292, hsa-miR-4293, hsa-miR-4295, hsa-miR-4297, hsa-miR-4301, hsa-miR-4302, hsa-miR-4303,
hsa-miR-4306, hsa-miR-4307, hsa-miR-4308, hsa-miR-4309, hsa-miR-431-5p, hsa-miR-4310, hsa-miR-4312, hsa-miR-4313, hsa-miR-4314, hsa-miR-4317, hsa-miR-4318, hsa-miR-4323, hsa-miR-4325, hsa-miR-4326, hsa-miR-4328, hsa-miR-433-3p, hsa-miR-4423-3p, hsa-miR-4423-5p, hsa-miR-4424, hsa-miR-4427, hsa-miR-4428, hsa-miR-4429, hsa-miR-4430, hsa-miR-4432, hsa-miR-4433a-3p,
hsa-miR-4433a-5p, hsa-miR-4433b-3p, hsa-miR-4433b-5p, hsa-miR-4434, hsa-miR-4435, hsa-miR-4436b-3p, hsa-miR-4436b-5p, hsa-miR-4438, hsa-miR-4441, hsa-miR-4442, hsa-miR-4443, hsa-miR-4445-5p, hsa-miR-4446-3p, hsa-miR-4446-5p, hsa-miR-4447, hsa-miR-4448, hsa-miR-4453, hsa-miR-4455, hsa-miR-4456, hsa-miR-4458, hsa-miR-4467, hsa-miR-4468, hsa-miR-4469, hsa-miR-4470, hsa-miR-4471,
hsa-miR-4472, hsa-miR-4474-3p, hsa-miR-4476, hsa-miR-4477a, hsa-miR-4478, hsa-miR-448, hsa-miR-4480, hsa-miR-4481, hsa-miR-4482-3p, hsa-miR-4482-5p, hsa-miR-4483, hsa-miR-4485-5p, hsa-miR-4486, hsa-miR-4487, hsa-miR-4488, hsa-miR-4491, hsa-miR-4492, hsa-miR-4493, hsa-miR-4494, hsa-miR-4495, hsa-miR-4498, hsa-miR-449a, hsa-miR-449b-3p, hsa-miR-449b-5p, hsa-miR-449c-3p,
hsa-miR-449c-5p, hsa-miR-4500, hsa-miR-4503, hsa-miR-4504, hsa-miR-4505, hsa-miR-4507, hsa-miR-450a-1-3p, hsa-miR-450a-2-3p, hsa-miR-450b-5p, hsa-miR-4510, hsa-miR-4511, hsa-miR-4512, hsa-miR-4514, hsa-miR-4516, hsa-miR-4517, hsa-miR-4519, hsa-miR-451a, hsa-miR-451b, hsa-miR-4522, hsa-miR-4524a-5p, hsa-miR-4524b-5p, hsa-miR-4528, hsa-miR-4530, hsa-miR-4533, hsa-miR-4534,
hsa-miR-4536-5p, hsa-miR-4537, hsa-miR-4538, hsa-miR-4539, hsa-miR-454-3p, hsa-miR-454-5p, hsa-miR-4540, hsa-miR-455-3p, hsa-miR-455-5p, hsa-miR-4632-5p, hsa-miR-4633-3p, hsa-miR-4635, hsa-miR-4638-3p, hsa-miR-4638-5p, hsa-miR-4640-5p, hsa-miR-4641, hsa-miR-4643, hsa-miR-4644, hsa-miR-4645-3p, hsa-miR-4646-3p, hsa-miR-4646-5p, hsa-miR-4649-3p, hsa-miR-4651, hsa-miR-4652-5p, hsa-miR-4653-3p,
hsa-miR-4653-5p, hsa-miR-4656, hsa-miR-4657, hsa-miR-4659a-3p, hsa-miR-4659a-5p, hsa-miR-4659b-3p, hsa-miR-4659b-5p, hsa-miR-466, hsa-miR-4664-5p, hsa-miR-4666a-3p, hsa-miR-4667-3p, hsa-miR-4667-5p, hsa-miR-4668-3p, hsa-miR-4668-5p, hsa-miR-4670-3p, hsa-miR-4670-5p, hsa-miR-4671-3p, hsa-miR-4672, hsa-miR-4675, hsa-miR-4676-5p, hsa-miR-4677-3p, hsa-miR-4678, hsa-miR-4679, hsa-miR-4680-5p, hsa-miR-4682,
hsa-miR-4684-3p, hsa-miR-4685-3p, hsa-miR-4686, hsa-miR-4687-3p, hsa-miR-4688, hsa-miR-4689, hsa-miR-4690-3p, hsa-miR-4691-3p, hsa-miR-4691-5p, hsa-miR-4692, hsa-miR-4693-5p, hsa-miR-4694-3p, hsa-miR-4695-3p, hsa-miR-4695-5p, hsa-miR-4696, hsa-miR-4697-5p, hsa-miR-4698, hsa-miR-4699-5p, hsa-miR-4700-3p, hsa-miR-4700-5p, hsa-miR-4701-3p, hsa-miR-4701-5p, hsa-miR-4703-5p, hsa-miR-4704-5p, hsa-miR-4706,
hsa-miR-4707-3p, hsa-miR-4708-3p, hsa-miR-4709-3p, hsa-miR-4709-5p, hsa-miR-4710, hsa-miR-4711-5p, hsa-miR-4713-5p, hsa-miR-4714-5p, hsa-miR-4715-3p, hsa-miR-4716-3p, hsa-miR-4716-5p, hsa-miR-4717-3p, hsa-miR-4718, hsa-miR-4722-3p, hsa-miR-4722-5p, hsa-miR-4723-3p, hsa-miR-4725-3p, hsa-miR-4725-5p, hsa-miR-4726-3p, hsa-miR-4726-5p, hsa-miR-4728-5p, hsa-miR-4729, hsa-miR-4731-5p, hsa-miR-4733-3p, hsa-miR-4733-5p,
hsa-miR-4734, hsa-miR-4735-3p, hsa-miR-4736, hsa-miR-4739, hsa-miR-4741, hsa-miR-4742-3p, hsa-miR-4742-5p, hsa-miR-4743-5p, hsa-miR-4745-5p, hsa-miR-4746-5p, hsa-miR-4747-3p, hsa-miR-4747-5p, hsa-miR-4749-3p, hsa-miR-4749-5p, hsa-miR-4750-3p, hsa-miR-4753-3p, hsa-miR-4753-5p, hsa-miR-4755-3p, hsa-miR-4755-5p, hsa-miR-4756-5p, hsa-miR-4757-3p, hsa-miR-4757-5p, hsa-miR-4758-3p, hsa-miR-4760-3p, hsa-miR-4760-5p,
hsa-miR-4762-3p, hsa-miR-4762-5p, hsa-miR-4763-3p, hsa-miR-4766-5p, hsa-miR-4768-3p, hsa-miR-4768-5p, hsa-miR-4769-3p, hsa-miR-4772-3p, hsa-miR-4774-3p, hsa-miR-4774-5p, hsa-miR-4775, hsa-miR-4776-3p, hsa-miR-4778-3p, hsa-miR-4779, hsa-miR-4780, hsa-miR-4781-3p, hsa-miR-4781-5p, hsa-miR-4782-3p, hsa-miR-4783-3p, hsa-miR-4784, hsa-miR-4786-3p, hsa-miR-4786-5p, hsa-miR-4789-3p, hsa-miR-4789-5p, hsa-miR-4790-3p,
hsa-miR-4793-3p, hsa-miR-4793-5p, hsa-miR-4795-3p, hsa-miR-4795-5p, hsa-miR-4796-3p, hsa-miR-4797-5p, hsa-miR-4799-5p, hsa-miR-4802-3p, hsa-miR-4802-5p, hsa-miR-4803, hsa-miR-483-3p, hsa-miR-484, hsa-miR-485-3p, hsa-miR-485-5p, hsa-miR-486-5p, hsa-miR-487a-3p, hsa-miR-488-3p, hsa-miR-488-5p, hsa-miR-490-3p, hsa-miR-490-5p, hsa-miR-491-3p, hsa-miR-491-5p, hsa-miR-493-3p, hsa-miR-494-3p, hsa-miR-495-3p,
hsa-miR-495-5p, hsa-miR-496, hsa-miR-497-3p, hsa-miR-497-5p, hsa-miR-498-5p, hsa-miR-4999-5p, hsa-miR-499a-5p, hsa-miR-5001-3p, hsa-miR-5001-5p, hsa-miR-5002-5p, hsa-miR-5003-5p, hsa-miR-5004-3p, hsa-miR-5006-3p, hsa-miR-5006-5p, hsa-miR-5007-3p, hsa-miR-5007-5p, hsa-miR-5008-3p, hsa-miR-5008-5p, hsa-miR-500a-3p, hsa-miR-500a-5p, hsa-miR-500b-5p, hsa-miR-501-3p, hsa-miR-501-5p, hsa-miR-5010-3p, hsa-miR-5011-5p,
hsa-miR-502-3p, hsa-miR-502-5p, hsa-miR-503-3p, hsa-miR-503-5p, hsa-miR-504-3p, hsa-miR-504-5p, hsa-miR-505-3p, hsa-miR-505-5p, hsa-miR-506-3p, hsa-miR-506-5p, hsa-miR-507, hsa-miR-508-3p, hsa-miR-508-5p, hsa-miR-5087, hsa-miR-5088-3p, hsa-miR-5089-5p, hsa-miR-5093, hsa-miR-5094, hsa-miR-510-5p, hsa-miR-511-3p, hsa-miR-512-3p, hsa-miR-513a-5p, hsa-miR-513c-5p, hsa-miR-514a-3p, hsa-miR-514b-3p,
hsa-miR-514b-5p, hsa-miR-515-3p, hsa-miR-515-5p, hsa-miR-516a-3p, hsa-miR-516b-3p, hsa-miR-5189-3p, hsa-miR-5189-5p, hsa-miR-518a-5p, hsa-miR-518c-5p, hsa-miR-5190, hsa-miR-5191, hsa-miR-5193, hsa-miR-5194, hsa-miR-5196-3p, hsa-miR-5196-5p, hsa-miR-5197-5p, hsa-miR-519d-3p, hsa-miR-519d-5p, hsa-miR-519e-3p, hsa-miR-519e-5p, hsa-miR-520a-3p, hsa-miR-520a-5p, hsa-miR-520b-3p, hsa-miR-520c-3p, hsa-miR-520d-3p,
hsa-miR-520e-3p, hsa-miR-520f-3p, hsa-miR-520f-5p, hsa-miR-520g-3p, hsa-miR-520h, hsa-miR-521, hsa-miR-522-3p, hsa-miR-525-5p, hsa-miR-526b-3p, hsa-miR-526b-5p, hsa-miR-527, hsa-miR-532-3p, hsa-miR-532-5p, hsa-miR-539-3p, hsa-miR-539-5p, hsa-miR-541-5p, hsa-miR-542-3p, hsa-miR-542-5p, hsa-miR-543, hsa-miR-544b, hsa-miR-545-3p, hsa-miR-548a-3p, hsa-miR-548a-5p, hsa-miR-548ab, hsa-miR-548ac,
hsa-miR-548ad-5p, hsa-miR-548ae-3p, hsa-miR-548ae-5p, hsa-miR-548ag, hsa-miR-548ah-3p, hsa-miR-548ah-5p, hsa-miR-548ai, hsa-miR-548aj-3p, hsa-miR-548aj-5p, hsa-miR-548ak, hsa-miR-548am-3p, hsa-miR-548am-5p, hsa-miR-548an, hsa-miR-548ap-5p, hsa-miR-548aq-3p, hsa-miR-548aq-5p, hsa-miR-548ar-3p, hsa-miR-548ar-5p, hsa-miR-548as-5p, hsa-miR-548au-3p, hsa-miR-548au-5p, hsa-miR-548av-3p, hsa-miR-548av-5p, hsa-miR-548aw, hsa-miR-548ay-5p,
hsa-miR-548az-3p, hsa-miR-548az-5p, hsa-miR-548b-3p, hsa-miR-548b-5p, hsa-miR-548ba, hsa-miR-548bb-3p, hsa-miR-548bb-5p, hsa-miR-548c-3p, hsa-miR-548c-5p, hsa-miR-548d-3p, hsa-miR-548d-5p, hsa-miR-548e-3p, hsa-miR-548e-5p, hsa-miR-548f-3p, hsa-miR-548f-5p, hsa-miR-548g-3p, hsa-miR-548g-5p, hsa-miR-548h-3p, hsa-miR-548h-5p, hsa-miR-548i, hsa-miR-548j-3p, hsa-miR-548j-5p, hsa-miR-548k, hsa-miR-548l, hsa-miR-548n,
hsa-miR-548o-5p, hsa-miR-548p, hsa-miR-548s, hsa-miR-548t-5p, hsa-miR-548v, hsa-miR-548w, hsa-miR-548x-3p, hsa-miR-548x-5p, hsa-miR-548y, hsa-miR-548z, hsa-miR-549a-3p, hsa-miR-550b-2-5p, hsa-miR-552-3p, hsa-miR-552-5p, hsa-miR-555, hsa-miR-557, hsa-miR-5571-5p, hsa-miR-5572, hsa-miR-5579-3p, hsa-miR-5579-5p, hsa-miR-5580-3p, hsa-miR-5581-5p, hsa-miR-5582-3p, hsa-miR-5582-5p, hsa-miR-5583-3p,
hsa-miR-5585-3p, hsa-miR-5589-3p, hsa-miR-5589-5p, hsa-miR-559, hsa-miR-5590-3p, hsa-miR-5590-5p, hsa-miR-5591-3p, hsa-miR-561-3p, hsa-miR-564, hsa-miR-567, hsa-miR-568, hsa-miR-5680, hsa-miR-5681b, hsa-miR-5684, hsa-miR-5685, hsa-miR-569, hsa-miR-5690, hsa-miR-5691, hsa-miR-5692a, hsa-miR-5692b, hsa-miR-5692c, hsa-miR-5693, hsa-miR-5694, hsa-miR-5695, hsa-miR-5698,
hsa-miR-5699-5p, hsa-miR-570-5p, hsa-miR-5701, hsa-miR-5703, hsa-miR-5704, hsa-miR-571, hsa-miR-574-5p, hsa-miR-575, hsa-miR-576-3p, hsa-miR-5787, hsa-miR-580-3p, hsa-miR-582-5p, hsa-miR-583, hsa-miR-584-3p, hsa-miR-585-3p, hsa-miR-586, hsa-miR-588, hsa-miR-589-3p, hsa-miR-590-3p, hsa-miR-593-3p, hsa-miR-593-5p, hsa-miR-595, hsa-miR-599, hsa-miR-603, hsa-miR-605-3p,
hsa-miR-605-5p, hsa-miR-6069, hsa-miR-607, hsa-miR-6072, hsa-miR-6073, hsa-miR-6074, hsa-miR-6076, hsa-miR-6077, hsa-miR-6078, hsa-miR-6079, hsa-miR-608, hsa-miR-6081, hsa-miR-6082, hsa-miR-6083, hsa-miR-6086, hsa-miR-609, hsa-miR-612, hsa-miR-6124, hsa-miR-6126, hsa-miR-6127, hsa-miR-6128, hsa-miR-6129, hsa-miR-613, hsa-miR-6130, hsa-miR-6131,
hsa-miR-6132, hsa-miR-6133, hsa-miR-6134, hsa-miR-615-3p, hsa-miR-616-3p, hsa-miR-616-5p, hsa-miR-6165, hsa-miR-619-3p, hsa-miR-619-5p, hsa-miR-621, hsa-miR-622, hsa-miR-623, hsa-miR-625-3p, hsa-miR-625-5p, hsa-miR-627-3p, hsa-miR-629-3p, hsa-miR-629-5p, hsa-miR-630, hsa-miR-632, hsa-miR-636, hsa-miR-637, hsa-miR-641, hsa-miR-642a-3p, hsa-miR-642a-5p, hsa-miR-642b-3p,
hsa-miR-642b-5p, hsa-miR-643, hsa-miR-644a, hsa-miR-645, hsa-miR-646, hsa-miR-647, hsa-miR-649, hsa-miR-6499-3p, hsa-miR-650, hsa-miR-6500-3p, hsa-miR-6500-5p, hsa-miR-6501-3p, hsa-miR-6501-5p, hsa-miR-6502-3p, hsa-miR-6503-3p, hsa-miR-6504-3p, hsa-miR-6504-5p, hsa-miR-6505-3p, hsa-miR-6506-5p, hsa-miR-6507-3p, hsa-miR-6508-3p, hsa-miR-6509-3p, hsa-miR-651-3p, hsa-miR-651-5p, hsa-miR-6511a-5p,
hsa-miR-6511b-5p, hsa-miR-6512-3p, hsa-miR-6513-5p, hsa-miR-6514-3p, hsa-miR-6514-5p, hsa-miR-6515-3p, hsa-miR-6515-5p, hsa-miR-6516-3p, hsa-miR-6516-5p, hsa-miR-652-5p, hsa-miR-653-5p, hsa-miR-654-3p, hsa-miR-655-5p, hsa-miR-656-3p, hsa-miR-657, hsa-miR-658, hsa-miR-659-3p, hsa-miR-660-3p, hsa-miR-661, hsa-miR-663a, hsa-miR-663b, hsa-miR-664a-3p, hsa-miR-665, hsa-miR-668-5p, hsa-miR-670-3p,
hsa-miR-670-5p, hsa-miR-671-3p, hsa-miR-671-5p, hsa-miR-6715b-3p, hsa-miR-6720-3p, hsa-miR-6720-5p, hsa-miR-6721-5p, hsa-miR-6722-3p, hsa-miR-6727-3p, hsa-miR-6728-3p, hsa-miR-6731-5p, hsa-miR-6732-3p, hsa-miR-6732-5p, hsa-miR-6733-3p, hsa-miR-6733-5p, hsa-miR-6734-3p, hsa-miR-6734-5p, hsa-miR-6735-5p, hsa-miR-6736-3p, hsa-miR-6736-5p, hsa-miR-6737-3p, hsa-miR-6737-5p, hsa-miR-6738-5p, hsa-miR-6739-5p, hsa-miR-6740-3p,
hsa-miR-6740-5p, hsa-miR-6741-3p, hsa-miR-6741-5p, hsa-miR-6742-3p, hsa-miR-6742-5p, hsa-miR-6743-3p, hsa-miR-6743-5p, hsa-miR-6744-3p, hsa-miR-6745, hsa-miR-6746-5p, hsa-miR-6747-3p, hsa-miR-6747-5p, hsa-miR-6748-5p, hsa-miR-6749-3p, hsa-miR-6750-5p, hsa-miR-6751-3p, hsa-miR-6752-3p, hsa-miR-6752-5p, hsa-miR-6754-5p, hsa-miR-6756-3p, hsa-miR-6756-5p, hsa-miR-6758-5p, hsa-miR-6759-3p, hsa-miR-676-3p, hsa-miR-676-5p,
hsa-miR-6760-5p, hsa-miR-6763-5p, hsa-miR-6764-3p, hsa-miR-6764-5p, hsa-miR-6765-3p, hsa-miR-6766-3p, hsa-miR-6766-5p, hsa-miR-6768-3p, hsa-miR-6768-5p, hsa-miR-6769a-5p, hsa-miR-6769b-3p, hsa-miR-6769b-5p, hsa-miR-6770-5p, hsa-miR-6771-5p, hsa-miR-6773-3p, hsa-miR-6776-5p, hsa-miR-6777-3p, hsa-miR-6778-3p, hsa-miR-6778-5p, hsa-miR-6779-3p, hsa-miR-6779-5p, hsa-miR-6780a-3p, hsa-miR-6780a-5p, hsa-miR-6780b-3p, hsa-miR-6780b-5p,
hsa-miR-6781-3p, hsa-miR-6783-3p, hsa-miR-6785-5p, hsa-miR-6787-3p, hsa-miR-6788-5p, hsa-miR-6791-3p, hsa-miR-6791-5p, hsa-miR-6792-3p, hsa-miR-6792-5p, hsa-miR-6793-3p, hsa-miR-6793-5p, hsa-miR-6794-5p, hsa-miR-6795-3p, hsa-miR-6796-3p, hsa-miR-6796-5p, hsa-miR-6797-3p, hsa-miR-6797-5p, hsa-miR-6798-5p, hsa-miR-6799-3p, hsa-miR-6799-5p, hsa-miR-6800-3p, hsa-miR-6801-3p, hsa-miR-6801-5p, hsa-miR-6804-5p, hsa-miR-6805-3p,
hsa-miR-6805-5p, hsa-miR-6806-3p, hsa-miR-6806-5p, hsa-miR-6807-5p, hsa-miR-6808-3p, hsa-miR-6808-5p, hsa-miR-6809-3p, hsa-miR-6809-5p, hsa-miR-6810-3p, hsa-miR-6810-5p, hsa-miR-6811-3p, hsa-miR-6811-5p, hsa-miR-6812-3p, hsa-miR-6812-5p, hsa-miR-6814-5p, hsa-miR-6815-3p, hsa-miR-6816-5p, hsa-miR-6817-3p, hsa-miR-6818-3p, hsa-miR-6818-5p, hsa-miR-6819-3p, hsa-miR-6819-5p, hsa-miR-6821-5p, hsa-miR-6822-5p, hsa-miR-6823-3p,
hsa-miR-6823-5p, hsa-miR-6824-3p, hsa-miR-6825-5p, hsa-miR-6828-3p, hsa-miR-6828-5p, hsa-miR-6829-3p, hsa-miR-6829-5p, hsa-miR-6830-5p, hsa-miR-6832-3p, hsa-miR-6832-5p, hsa-miR-6833-3p, hsa-miR-6834-5p, hsa-miR-6835-3p, hsa-miR-6836-3p, hsa-miR-6836-5p, hsa-miR-6838-3p, hsa-miR-6838-5p, hsa-miR-6839-3p, hsa-miR-6840-3p, hsa-miR-6842-3p, hsa-miR-6842-5p, hsa-miR-6843-3p, hsa-miR-6845-3p, hsa-miR-6847-3p, hsa-miR-6847-5p,
hsa-miR-6848-3p, hsa-miR-6849-3p, hsa-miR-6849-5p, hsa-miR-6851-3p, hsa-miR-6851-5p, hsa-miR-6852-3p, hsa-miR-6852-5p, hsa-miR-6855-5p, hsa-miR-6856-5p, hsa-miR-6858-3p, hsa-miR-6858-5p, hsa-miR-6859-3p, hsa-miR-6860, hsa-miR-6861-5p, hsa-miR-6862-5p, hsa-miR-6864-3p, hsa-miR-6864-5p, hsa-miR-6866-3p, hsa-miR-6867-3p, hsa-miR-6867-5p, hsa-miR-6868-3p, hsa-miR-6869-5p, hsa-miR-6870-3p, hsa-miR-6871-5p, hsa-miR-6873-3p,
hsa-miR-6873-5p, hsa-miR-6874-5p, hsa-miR-6875-3p, hsa-miR-6875-5p, hsa-miR-6876-5p, hsa-miR-6877-3p, hsa-miR-6878-3p, hsa-miR-6878-5p, hsa-miR-6879-5p, hsa-miR-6880-5p, hsa-miR-6881-3p, hsa-miR-6881-5p, hsa-miR-6882-3p, hsa-miR-6883-3p, hsa-miR-6883-5p, hsa-miR-6884-3p, hsa-miR-6884-5p, hsa-miR-6885-3p, hsa-miR-6886-3p, hsa-miR-6887-3p, hsa-miR-6888-5p, hsa-miR-6890-3p, hsa-miR-6890-5p, hsa-miR-6891-3p, hsa-miR-6891-5p,
hsa-miR-6892-3p, hsa-miR-6893-3p, hsa-miR-6893-5p, hsa-miR-6894-5p, hsa-miR-6895-3p, hsa-miR-7-5p, hsa-miR-708-3p, hsa-miR-708-5p, hsa-miR-7106-3p, hsa-miR-7106-5p, hsa-miR-7108-3p, hsa-miR-7108-5p, hsa-miR-7109-3p, hsa-miR-711, hsa-miR-7110-3p, hsa-miR-7110-5p, hsa-miR-7112-3p, hsa-miR-7112-5p, hsa-miR-7113-3p, hsa-miR-7150, hsa-miR-7151-3p, hsa-miR-7151-5p, hsa-miR-7152-5p, hsa-miR-7154-3p, hsa-miR-7154-5p,
hsa-miR-7157-3p, hsa-miR-7157-5p, hsa-miR-7158-3p, hsa-miR-7159-3p, hsa-miR-7159-5p, hsa-miR-7160-3p, hsa-miR-7160-5p, hsa-miR-7161-3p, hsa-miR-7162-3p, hsa-miR-7162-5p, hsa-miR-744-3p, hsa-miR-744-5p, hsa-miR-7515, hsa-miR-758-3p, hsa-miR-759, hsa-miR-760, hsa-miR-761, hsa-miR-762, hsa-miR-765, hsa-miR-766-3p, hsa-miR-766-5p, hsa-miR-767-3p, hsa-miR-767-5p, hsa-miR-769-3p, hsa-miR-769-5p,
hsa-miR-7703, hsa-miR-7843-3p, hsa-miR-7843-5p, hsa-miR-7845-5p, hsa-miR-7847-3p, hsa-miR-7848-3p, hsa-miR-7851-3p, hsa-miR-7853-5p, hsa-miR-7854-3p, hsa-miR-7855-5p, hsa-miR-7856-5p, hsa-miR-7973, hsa-miR-7974, hsa-miR-7976, hsa-miR-7977, hsa-miR-8054, hsa-miR-8055, hsa-miR-8056, hsa-miR-8057, hsa-miR-8059, hsa-miR-8060, hsa-miR-8061, hsa-miR-8064, hsa-miR-8068, hsa-miR-8075,
hsa-miR-8076, hsa-miR-8077, hsa-miR-8082, hsa-miR-8085, hsa-miR-8086, hsa-miR-8089, hsa-miR-8485, hsa-miR-873-5p, hsa-miR-874-3p, hsa-miR-874-5p, hsa-miR-875-3p, hsa-miR-876-5p, hsa-miR-877-3p, hsa-miR-877-5p, hsa-miR-885-3p, hsa-miR-887-5p, hsa-miR-888-5p, hsa-miR-889-5p, hsa-miR-890, hsa-miR-891a-3p, hsa-miR-891a-5p, hsa-miR-891b, hsa-miR-892a, hsa-miR-892b, hsa-miR-9-3p,
hsa-miR-9-5p, hsa-miR-921, hsa-miR-922, hsa-miR-924, hsa-miR-92a-3p, hsa-miR-92b-3p, hsa-miR-92b-5p, hsa-miR-93-3p, hsa-miR-93-5p, hsa-miR-935, hsa-miR-938, hsa-miR-939-3p, hsa-miR-939-5p, hsa-miR-940, hsa-miR-942-5p, hsa-miR-944, hsa-miR-96-3p, hsa-miR-96-5p, hsa-miR-98-3p, hsa-miR-98-5p, hsa-miR-99a-3p, hsa-miR-99a-5p, hsa-miR-99b-3p, hsa-miR-99b-5p
